Organism: Homo sapiens
Source: Harmonizome dataset GO Molecular Function Annotations 2023
Set type: molecular function
Association: gene-molecular function associations from curated gene annotations
Measurement: association by literature curation

Genes (113):
- CD22 (CD22 molecule)
- PDLIM4 (PDZ and LIM domain 4)
- MVP (major vault protein)
- SAXO4 (stabilizer of axonemal microtubules 4)
- ANAPC4 (anaphase promoting complex subunit 4)
- CDH5 (cadherin 5)
- DLG3 (discs large MAGUK scaffold protein 3)
- MAPK14 (mitogen-activated protein kinase 14)
- NFATC2 (nuclear factor of activated T cells 2)
- NEK2 (NIMA related kinase 2)
- SMAD2 (SMAD family member 2)
- SYTL2 (synaptotagmin like 2)
- KCNN4 (potassium calcium-activated channel subfamily N member 4)
- SHOC2 (SHOC2 leucine rich repeat scaffold protein)
- SFI1 (SFI1 centrin binding protein)
- CTSC (cathepsin C)
- FCRL2 (Fc receptor like 2)
- SH3YL1 (SH3 and SYLF domain containing 1)
- LILRB4 (leukocyte immunoglobulin like receptor B4)
- TRAF3 (TNF receptor associated factor 3)
- PTK2 (protein tyrosine kinase 2)
- SH3RF2 (SH3 domain containing ring finger 2)
- CCDC191 (coiled-coil domain containing 191)
- CSRNP2 (cysteine and serine rich nuclear protein 2)
- TBK1 (TANK binding kinase 1)
- MTMR3 (myotubularin related protein 3)
- ITGA1 (integrin subunit alpha 1)
- CRY1 (cryptochrome circadian regulator 1)
- RCAN3 (regulator of calcineurin 3)
- DLG1 (discs large MAGUK scaffold protein 1)
- FBXL2 (F-box and leucine rich repeat protein 2)
- VRK3 (VRK serine/threonine kinase 3)
- CARHSP1 (calcium regulated heat stable protein 1)
- SIGLEC11 (sialic acid binding Ig like lectin 11)
- IQGAP1 (IQ motif containing GTPase activating protein 1)
- FCRL3 (Fc receptor like 3)
- LGALS3 (galectin 3)
- MET (MET proto-oncogene, receptor tyrosine kinase)
- JAK1 (Janus kinase 1)
- PPP3R2 (protein phosphatase 3 regulatory subunit B, beta)
- STYXL1 (serine/threonine/tyrosine interacting like 1)
- PPP1R3F (protein phosphatase 1 regulatory subunit 3F)
- NHERF1 (NHERF family PDZ scaffold protein 1)
- ANK1 (ankyrin 1)
- CRY2 (cryptochrome circadian regulator 2)
- MYO16 (myosin XVI)
- CDC27 (cell division cycle 27)
- WNK1 (WNK lysine deficient protein kinase 1)
- MAP3K5 (mitogen-activated protein kinase kinase kinase 5)
- CEACAM1 (CEA cell adhesion molecule 1)
- NHERF2 (NHERF family PDZ scaffold protein 2)
- AP3B1 (adaptor related protein complex 3 subunit beta 1)
- EGFR (epidermal growth factor receptor)
- STX17 (syntaxin 17)
- DZIP3 (DAZ interacting zinc finger protein 3)
- PIK3R2 (phosphoinositide-3-kinase regulatory subunit 2)
- IKBKE (inhibitor of nuclear factor kappa B kinase subunit epsilon)
- ANAPC7 (anaphase promoting complex subunit 7)
- RACK1 (receptor for activated C kinase 1)
- EIF2AK3 (eukaryotic translation initiation factor 2 alpha kinase 3)
- PPP3R1 (protein phosphatase 3 regulatory subunit B, alpha)
- MAST2 (microtubule associated serine/threonine kinase 2)
- SNX3 (sorting nexin 3)
- GTF2F1 (general transcription factor IIF subunit 1)
- STAT6 (signal transducer and activator of transcription 6)
- SPRED1 (sprouty related EVH1 domain containing 1)
- MAP2K7 (mitogen-activated protein kinase kinase 7)
- DLG4 (discs large MAGUK scaffold protein 4)
- PIK3R1 (phosphoinositide-3-kinase regulatory subunit 1)
- AMBRA1 (autophagy and beclin 1 regulator 1)
- PVRIG (PVR related immunoglobulin domain containing)
- CNST (consortin, connexin sorting protein)
- LCK (LCK proto-oncogene, Src family tyrosine kinase)
- MAGI2 (membrane associated guanylate kinase, WW and PDZ domain containing 2)
- MAPK3 (mitogen-activated protein kinase 3)
- CLEC12B (C-type lectin domain family 12 member B)
- TERF2IP (TERF2 interacting protein)
- ANAPC5 (anaphase promoting complex subunit 5)
- KIF3A (kinesin family member 3A)
- JAK3 (Janus kinase 3)
- PPME1 (protein phosphatase methylesterase 1)
- PPP1R27 (protein phosphatase 1 regulatory subunit 27)
- PTPRT (protein tyrosine phosphatase receptor type T)
- MAPK8 (mitogen-activated protein kinase 8)
- TRPC4AP (transient receptor potential cation channel subfamily C member 4 associated protein)
- HSP90B1 (heat shock protein 90 beta family member 1)
- SIGLEC10 (sialic acid binding Ig like lectin 10)
- PXN (paxillin)
- KIFAP3 (kinesin associated protein 3)
- SMAD3 (SMAD family member 3)
- JUP (junction plakoglobin)
- MAPK1 (mitogen-activated protein kinase 1)
- CTNNB1 (catenin beta 1)
- VCP (valosin containing protein)
- TRAF2 (TNF receptor associated factor 2)
- RPA2 (replication protein A2)
- SKAP1 (src kinase associated phosphoprotein 1)
- CDKN1B (cyclin dependent kinase inhibitor 1B)
- TSC2 (TSC complex subunit 2)
- SIRPA (signal regulatory protein alpha)
- CEP192 (centrosomal protein 192)
- PPP1R3C (protein phosphatase 1 regulatory subunit 3C)
- STAT3 (signal transducer and activator of transcription 3)
- ELL (elongation factor for RNA polymerase II)
- ROS1 (ROS proto-oncogene 1, receptor tyrosine kinase)
- FCRL6 (Fc receptor like 6)
- MTMR4 (myotubularin related protein 4)
- FLT4 (fms related receptor tyrosine kinase 4)
- CHCHD3 (coiled-coil-helix-coiled-coil-helix domain containing 3)
- MTMR9 (myotubularin related protein 9)
- CD33 (CD33 molecule)
- SH2D4A (SH2 domain containing 4A)
- SPTBN4 (spectrin beta, non-erythrocytic 4)

Gene set: phosphatase binding
Interacting selectively and non-covalently with any phosphatase. (Gene Ontology, GO_0019902)
Link: http://amigo.geneontology.org/amigo/term/GO:0019902
